Set: Signaling by EGFRvIII in Cancer
Species: Homo sapiens
Database: Harmonizome dataset Reactome Pathways 2014
Link: http://www.reactome.org/PathwayBrowser/#/R-HSA-5637812
Set type: pathway

Genes (181):
ADAM10, ADAM12, ADAM17, ADCY1, ADCY2, ADCY3, ADCY4, ADCY5, ADCY6, ADCY7, ADCY8, ADCY9, AGO1, AGO2, AGO3, AGO4, AKT1, AKT1S1, AKT2, AKT3, AP2A1, AP2A2, AP2B1, AP2M1, AP2S1,
ARHGEF7, BAD, BTC, CALM1, CAMK4, CASP9, CBL, CD19, CD28, CD80, CD86, CDC37, CDC42, CDK1, CDKN1A, CDKN1B, CHUK, CLTA, CREB1, CSK, EGF, EGFR, EPN1, EPS15, EPS15L1,
ERBB2, ERBB3, ERBB4, EREG, FGF1, FGF10, FGF16, FGF17, FGF18, FGF19, FGF2, FGF20, FGF22, FGF23, FGF3, FGF4, FGF5, FGF6, FGF7, FGF8, FGF9, FGFR1, FGFR2, FGFR3, FGFR4,
FOXO1, FOXO3, FOXO4, FRS2, FYN, GAB1, GRB2, GRK2, GSK3A, GSK3B, HBEGF, HGS, HRAS, HSP90AA1, IL6, IL6R, IL6ST, IRS1, IRS2, ITPR1, ITPR2, ITPR3, JAK1, JAK2, KIT,
KITLG, KL, KLB, KRAS, LCK, LRIG1, MAP2K1, MAP2K2, MAPK1, MAPK3, MAPKAP1, MDM2, MIR26A1, MIR26A2, MLST8, MOV10, MTOR, NR4A1, NRAS, NRG1, NRG2, NRG3, NRG4, PAG1, PDE1A,
PDE1B, PDE1C, PDGFA, PDGFB, PDGFRA, PDGFRB, PDPK1, PHLPP1, PHLPP2, PIK3CA, PIK3CB, PIK3CD, PIK3R1, PIK3R2, PIK3R3, PLCG1, PRKACA, PRKACB, PRKACG, PRKAR1A, PRKAR1B, PRKAR2A, PRKAR2B, PRKCA, PRKCD,
PRKCE, PRKCG, PTEN, PTPN11, PXN, RAF1, RICTOR, RPS27A, RPS6KB2, SH3GL2, SH3KBP1, SHC1, SOS1, SPRY1, SPRY2, SRC, STAM, STAM2, THEM4, TNRC6A, TNRC6B, TNRC6C, TRAT1, TRIB3, TSC2,
TYK2, UBA52, UBB, UBC, VAV1, YWHAB
